Set: CKS2
Species: Homo sapiens
Database: Harmonizome dataset Pathway Commons Protein-Protein Interactions
Description: CDC28 protein kinase regulatory subunit 2. CKS2 protein binds to the catalytic subunit of the cyclin dependent kinases and is essential for their biological function. The CKS2 mRNA is found to be expressed in different patterns through the cell cycle in HeLa cells, which reflects specialized role for the encoded protein. [provided by RefSeq, Jul 2008] (NCBI Entrez Gene Database, 1164)
Link: http://www.ncbi.nlm.nih.gov/gene/1164
Set type: interacting protein
Association: protein-protein associations from low-throughput or high-throughput protein-protein interaction data
Measurement: association by data aggregation

Genes (115):
- AAR2 (AAR2 splicing factor)
- ACTR3 (actin related protein 3)
- AHNAK (AHNAK nucleoprotein)
- ANAPC1 (anaphase promoting complex subunit 1)
- ANAPC2 (anaphase promoting complex subunit 2)
- ANAPC4 (anaphase promoting complex subunit 4)
- ANAPC7 (anaphase promoting complex subunit 7)
- ANXA4 (annexin A4)
- ANXA8 (annexin A8)
- ANXA8L1 (annexin A8 like 1)
- ARF4 (ARF GTPase 4)
- BLZF1 (basic leucine zipper nuclear factor 1)
- BSG (basigin (Ok blood group))
- CA2 (carbonic anhydrase 2)
- CAPZA2 (capping actin protein of muscle Z-line subunit alpha 2)
- CCNA1 (cyclin A1)
- CCNA2 (cyclin A2)
- CCNB1 (cyclin B1)
- CCNB2 (cyclin B2)
- CCND1 (cyclin D1)
- CCNE1 (cyclin E1)
- CCNE2 (cyclin E2)
- CCNJ (cyclin J)
- CCNO (cyclin O)
- CDC20 (cell division cycle 20)
- CDC23 (cell division cycle 23)
- CDC25C (cell division cycle 25C)
- CDC27 (cell division cycle 27)
- CDC37 (cell division cycle 37, HSP90 cochaperone)
- CDK1 (cyclin dependent kinase 1)
- CDK17 (cyclin dependent kinase 17)
- CDK2 (cyclin dependent kinase 2)
- CDK3 (cyclin dependent kinase 3)
- CDK5 (cyclin dependent kinase 5)
- CDK7 (cyclin dependent kinase 7)
- CDKN1A (cyclin dependent kinase inhibitor 1A)
- CDKN1B (cyclin dependent kinase inhibitor 1B)
- CDKN1C (cyclin dependent kinase inhibitor 1C)
- CDT1 (chromatin licensing and DNA replication factor 1)
- CKS1B (CDC28 protein kinase regulatory subunit 1B)
- CORO1C (coronin 1C)
- CPS1 (carbamoyl-phosphate synthase 1)
- CREBBP (CREB binding lysine acetyltransferase)
- DDX5 (DEAD-box helicase 5)
- DYNC1H1 (dynein cytoplasmic 1 heavy chain 1)
- EEF1A1 (eukaryotic translation elongation factor 1 alpha 1)
- EFTUD2 (elongation factor Tu GTP binding domain containing 2)
- EIF4A1 (eukaryotic translation initiation factor 4A1)
- EP300 (EP300 lysine acetyltransferase)
- ESPL1 (extra spindle pole bodies like 1, separase)
- EZR (ezrin)
- FOLR1 (folate receptor alpha)
- GDI2 (GDP dissociation inhibitor 2)
- GMNN (geminin DNA replication inhibitor)
- GNAI2 (G protein subunit alpha i2)
- GNB1 (G protein subunit beta 1)
- GNB2 (G protein subunit beta 2)
- GNB4 (G protein subunit beta 4)
- GOLGA2 (golgin A2)
- GRB2 (growth factor receptor bound protein 2)
- HNF4A (hepatocyte nuclear factor 4 alpha)
- HNRNPA1 (heterogeneous nuclear ribonucleoprotein A1)
- HNRNPA1L2 (heterogeneous nuclear ribonucleoprotein A1 like 2)
- HNRNPU (heterogeneous nuclear ribonucleoprotein U)
- HSP90AA1 (heat shock protein 90 alpha family class A member 1)
- HSP90AB1 (heat shock protein 90 alpha family class B member 1)
- IDE (insulin degrading enzyme)
- IQGAP1 (IQ motif containing GTPase activating protein 1)
- KIF24 (kinesin family member 24)
- LDHB (lactate dehydrogenase B)
- MAD1L1 (mitotic arrest deficient 1 like 1)
- MAPK15 (mitogen-activated protein kinase 15)
- MAX (MYC associated transcriptional regulator X)
- MISP (mitotic spindle positioning)
- MNAT1 (MNAT1 component of CDK activating kinase)
- MYC (MYC proto-oncogene, bHLH transcription factor)
- NEXN (nexilin F-actin binding protein)
- NRF1 (nuclear respiratory factor 1)
- NSUN2 (NOP2/Sun RNA methyltransferase 2)
- PALM2AKAP2 (PALM2 and AKAP2 fusion)
- PDLIM7 (PDZ and LIM domain 7)
- PGK1 (phosphoglycerate kinase 1)
- PHGDH (phosphoglycerate dehydrogenase)
- PKM (pyruvate kinase M1/2)
- PKMYT1 (protein kinase, membrane associated tyrosine/threonine 1)
- PPIA (peptidylprolyl isomerase A)
- PPL (periplakin)
- PPP1CA (protein phosphatase 1 catalytic subunit alpha)
- PPP1R12A (protein phosphatase 1 regulatory subunit 12A)
- PRPF8 (pre-mRNA processing factor 8)
- RBL1 (RB transcriptional corepressor like 1)
- RBL2 (RB transcriptional corepressor like 2)
- SERPINB5 (serpin family B member 5)
- SKP1 (S-phase kinase associated protein 1)
- SKP2 (S-phase kinase associated protein 2)
- SNRNP200 (small nuclear ribonucleoprotein U5 subunit 200)
- SNRNP40 (small nuclear ribonucleoprotein U5 subunit 40)
- SPECC1 (sperm antigen with calponin homology and coiled-coil domains 1)
- SPRR2A (small proline rich protein 2A)
- SPRR2B (small proline rich protein 2B)
- SPRR2E (small proline rich protein 2E)
- SPTBN2 (spectrin beta, non-erythrocytic 2)
- SSBP1 (single stranded DNA binding protein 1)
- SVIL (supervillin)
- TAF1 (TATA-box binding protein associated factor 1)
- TCOF1 (treacle ribosome biogenesis factor 1)
- TJP1 (tight junction protein 1)
- TMOD3 (tropomodulin 3)
- TRIM29 (tripartite motif containing 29)
- TSC22D4 (TSC22 domain family member 4)
- TYMP (thymidine phosphorylase)
- UBC (ubiquitin C)
- UNC119 (unc-119 lipid binding chaperone)
- VTN (vitronectin)
- WEE1 (WEE1 G2 checkpoint kinase)
